# MP_ABNORMAL_FACIAL_SKIN_MORPHOLOGY

Organism: Mus musculus
Source: MSigDB 2026.2.Mm, Mammalian Phenotype Ontology

any anomaly in a zone of skin that is part of the face

Members (8):
Abcc6, Clps, Dsc1, Dsg3, Enpp1, Nt5e, Plau, Snai2

Exact source: MP:0030531
